Organism: Danio rerio
Source: Gene Ontology annotations
Aspect: biological process
Evidence codes: IBA biological aspect of ancestor; IEA electronic annotation

Genes annotated directly (1):
- rwdd1 (RWD domain containing 1): involved in, IBA; IEA

GO term: androgen receptor signaling pathway
A nuclear receptor-mediated signaling pathway initiated by an androgen binding to an intracellular receptor of the nuclear receptor protein family, and ending with regulation of a downstream cellular process, e.g. transcription.
Identifier: GO:0030521
Synonyms: androgen receptor signalling pathway; nuclear-receptor-mediated androgen receptor signaling pathway
Parent terms: is a nuclear receptor-mediated steroid hormone signaling pathway
